GO term: apical cortex
Species: Gallus gallus
Database: Gene Ontology annotations
Description: The region that lies just beneath the plasma membrane on the apical edge of a cell.
Identifier: GO:0045179
Parent terms: is a cell cortex region
Child terms with annotated genes: raps-insc complex (1)
Aspect: cellular component
Evidence codes: IBA biological aspect of ancestor; IEA electronic annotation

Genes annotated directly (3):
- PRKCZ (protein kinase C zeta): located in, IEA
- SAPCD2 (suppressor APC domain containing 2): located in, IEA
- INSC (INSC spindle orientation adaptor protein): is active in, IBA
